neonatal Marfan syndrome
Homo sapiens, GenCC gene-disease validity submissions

Identifier: MONDO:0017309

Genes (1):
- FBN1 (fibrillin 1): supportive (autosomal dominant, Orphanet) PMID:20132243
